histone benzoyllysine debenzoylase activity
Homo sapiens, Gene Ontology annotations

Catalysis of the reaction: N(6)-benzoyl-L-lysyl-[protein] + NAD+ + H2O = 2''-O-benzoyl-ADP-D-ribose + nicotinamide + L-lysyl-[protein].

Identifier: GO:0140228
Parent terms: is a histone modifying activity
Aspect: molecular function
Evidence codes: IDA direct assay

Genes annotated directly (1):
- SIRT2 (sirtuin 2): enables, IDA PMID:30154464
